Gene set: outer CP in dorsomedial frontal cortex
Species: Homo sapiens
Database: Harmonizome dataset Allen Brain Atlas Prenatal Human Brain Tissue Gene Expression Profiles
Set type: tissue
Association: gene-tissue associations by differential expression of gene across tissues
Measurement: gene expression by microarray

High expression (1159):
OR2B11 C3orf85 MDP1 TRPC5 CNKSR3 ZNF624 NR2C2AP TUBAL3 MPV17L2 RAB4B ZFP64 ZNF593 GIPC1 OR52N2 CIAPIN1 COXFA4L2 RAB40AL DCTN3 SSNA1 POM121L1P ARHGDIA CAPNS2 ALKBH2 PCYT2 GET3
PIRT GHRH MPG PSD IL13 RRP9 TRAF1 SRM COQ8B SDHAF1 OGG1 BPHL NDUFAF2 NFAM1 DRAP1 PSMB3 ABCB8 GRK6 DCTPP1 LOC554206 ZMAT5 HSD17B7 CPNE8 PAM16 FDPS
LRRC27 RABEPK UVSSA ATP5MF MRPL12 RANGAP1 EIF5A NTMT2 PIP4P1 TOR3A UFD1 YRDC LSM10 POLR3D FLAD1 LVRN NBPF7P AP4M1 C11orf86 MVD SPRR2D LOC388955 ZNF517 C20orf96 CIAO3
NPC1L1 OR5M8 PERM1 PCDHB17P MRPL24 CLN3 XIRP2 CEL CYB5B ACAT2 CREB3 SPRR2C EMID1 NSDHL MB21D2 OR10W1 KRTAP10-5 ZNF781 RANBP6 ZNF747 ARFGAP2 SCN4A COMMD7 RPP21 PMS2P5
LOC100131785 MIEN1 TUBA3D PRMT1 EEF1AKMT1 LARP6 KRTAP27-1 NUDT3 BID NUDT14 NDUFA11 CHRND LINC01003 NPC1 COMMD5 LDLR MRPL14 ZNF81 SAC3D1 SNHG17 KRTAP1-4 OR10H1 CCDC86 DCHS2 CDC34
POLR3K PKP3 UQCC6 SERPINE3 TBC1D28 PRELID1P1 C1orf50 CHFR OVOL3 OR1G1 DPH2 ELMOD3 GALE LRRC74BNL FAM32A LOC100288233 IL7 MED31 GTF3C1 CCKBR ANKS3 AKR1C3 KYAT1 TTLL11 SIRAL1
ARPC4 CRISP1 CORO7 KRT31 OSGIN1 TIMM17B VPS4A NCBP2AS2 ZAR1L AGAP2 CHKB POP7 AKT1 LTBP2 B4GALT7 SELENOO ALKBH7 ALG12 RNF5 PMS2P10 CIAO2B RRP7BP POLR2F CAPNS1 BCL7B
MRPS12 PRADC1 NDP COPS7A RPH3AL NHSL3 REX1BD ACTRT2 AP1M1 ARRDC1-AS1 TMEM150A DUSP4 LOC100289143 TWF2 UBE2L6 BMP1 PGC KRT33B SPDYE3 GFUS TRUB2 EVC UCP3 ARRDC1 ANKRD34B
CSRP2 HINT2 TDRKH USF2 NDUFA13 PGLYRP2 UCK2 TNNT2 ALKBH4 PIN1P1 TSEN15 MAFK STUB1 ZBTB22 PTRH1 FDXACB1 MYBPHL HEXD NIPSNAP1 OVCA2 KRT34 LGALS8-AS1 SAT2 MRPS26 STYXL1
LINC00907 SSX3 PSMD9 GPR21 EXOSC5 ARL2BP XTBD1 KPTN TSLIG2 SLX9P1 PFDN2 NHSL1 SCGB3A1 SPRR2A SLX9 TAS2R14 LOC392352 ALB MYBPH KRTAP3-2 METTL24 PFN1P2 ACTR1B HSPBAP1 LOC401127
PCDHB4 CLIP2 MAPKAPK5 SLC26A1 ARMC6 GEMIN7 HECTD2 FDFT1 KHDRBS2 ASTN2 CLDN1 NCKIPSD SHLD2 PRSS23 STK32B ZNF584 INO80E PMS2P3 TAS2R41 ENDOG DBIL5P SYNDIG1 ZKSCAN4 LMOD2 INSIG1
MRPS11 KRT9 PPOX SCO2 FZD4 RABEP2 ZNF443 JRK NEDD9 RNF5P1 RNPS1P1 POMK PHETA1 PREB PNPLA7 LOC100129138 HDHD5 BANF1 KRT33A MOB2 ME3 LOC100129434 P2RY4 RHOB POTEJ
TRMT61A MTMR14 LSS ADAMTS14 PLEKHO1 PROKR2 SNAI1 VMA12 APRT HPS6 SELENOH CYC1 MRPL41 CCNYL1 YJU2B KMT5A ZP3 LOC100287852 PRR22 HIP1R ORM2 SCYL1 ENO4 MOGAT3 USP31
SSTR5 SGTA FAM124A LINC00473 UBE2J2 HPDL DHCR7 PAQR3 OR2J2 TAPT1 AKR1B10P1 BRMS1 GDF7 IDH1 FAM219B PNKP NT5M KRTAP6-2 KLK7 GET4 TANGO2 METTL2A DICER1-AS1 TUBA3E PPP1CA
ARMH3 TXN2 FRMD8 MASP1 MOK HYAL2 CFAP157 NOP16 CPSF4 ENTR1P2 BPIFA3 BAD HDGFL2 MACROH2A2 FASTKD4 NOP56P2 PTGES2 RNF113B CHCHD2P6 ERG28 TXNDC17 DHCR24 FKBP4 AQP4-AS1 UBQLN1
RMND5B MRPL55 MOSPD3 ZNF787 FFAR3 STARD3 MIF OTUB1 FKBP1A RNF8 ANKRD39 ARF5 GAS6 TIMM10 USF1 IPO13 AGRP CKAP4 PTPA MLST8 JMJD1C-AS1 PVT1 EGR3 MED22 TUBA1A
ARMC7 AKR1C1 F8A1 AIP KBTBD13 PPP1R14B USP17L25 CSRP1 CD3E PLGLB2 SMG1P1 RHD DOK3 SIX1 ENTR1 LOC100132319 ZNF875 LINC02145 ACTL6B MAP7D1 LINC03122 HDHD3 CSNK1G2 ATP6V1F YWHAEP5
GOSR2 MTA2 ATXN1L NR1H3 SLC39A7 PRR13P3 ACYP2 LINC00265 ZFAND2B LINC00852 SLC22A20P STAG3L4 EBNA1BP2 GLRX GNB1L WASH7P NR4A1 TDRD7 NUP188 XRCC3 PPP4C FLYWCH2 NAT9 GMPPB NMRK2
TRIAP1 LOC402644 TCTA NTHL1 LOC729739 PARP3 IL17F SREBF2 SFN PAK1IP1 ROGDI FADS2 UPF2 C11ORF48 TIGD3 EBP PTPRCAP EXOSC4 GALNT10 RNF181 THEM6 CASP16P MAP2K7 COQ3 CCNQ
ABCF1 DUS1L ADISSP AP5Z1 VENTX LOC202181 CCDC85B TSC22D1 LOC729603 PLK3 TNP1 IDO2 GGT7 FOXC2 FAM86JP H1-8 PART1 TMEM62 VILL NAGK HSPG2 C11orf71 STAG3L2 FCN1 CTNNBL1
NPRL2 REXO4 OR1F2P DENND6B RUVBL2 CR1 ULBP1 RETREG3 IMMP2L SFXN4 MPV17 TPD52L2 SH3BP5L ZMAT2 EFCAB5 SH2D6 EOLA1 POP5 TRIM36 LOC646999 BTN3A1 SPINK6 PRSS55 TRAPPC3 ELMOD1
HR NTF3 PASK ZNF71 DUSP13B LAGE3P1 BCL9 PEX26 TIMM22 MAPK12 RTL4 HAND1 TNK2 PYM1 CCL13 TRPV5 RNH1 LOC730098 YEATS2 BCAS4 OBSCN-AS1 RAB33A CES4A SPRR2E PTK2B
BORCS6 TTTY14 PPA2 FLOT1 DDA1 LOC100287015 ATP2A1 HGD COP1 COPE MIP PDZD11 KRTAP12-4 OOEP PRH2 TCF25 INTS9 CYP2W1 THAP3 LINC00999 KCNV1 NOP14 ZNF32 ST7-AS1 DLK2
CLDN20 CORO1B LOC645166 MVK TXK BZW2 PRRX2 ASB10 NCK2 DFFB CCDC157 SKIC8 MRPS28 TAS2R5 CLDN16 LINC01102 RHOT2 PIK3IP1 MAST2 TRNAU1AP CLCF1 SLCO4A1 TUBA1C NTMT1 ARX
HTRA2 CXCR1 CMC2 SLC29A4 IQCF6 GPRIN2 ZBTB11 AUP1 PPBPP1 ZDHHC3 NAGPA TAOK2 KRT15 CUEDC2 LINC00526 MIX23 SEMA4G TTC9C MRPL38 MTX1 BNIP1 PID1 ZNF202 LOC100286946 IFI35
GTPBP2 JADE3 MUS81 OR10V1 RAD51D DBNL URAD MRM1 TBL2 LINC01554 PQBP1 GDI1 C3orf36 SPTAN1 MRPL4 ILF2 MLX CORIN RRP7A SAR1A ABTB1 FOXN1 CENPT AQP2 HSD17B7P2
SPACA1 CZIB PLEKHJ1 LOC646719 INTS12 TAL2 FTCD ZNF354C GJA9 TNRC18 LOC339352 TOR2A KCNG4 AK9 COLGALT2 AGAP2-AS1 UBE2E3 MSMO1 PI4KB PIP5K1P1 KLF2 ERI3 GDF5 B9D2 CHCHD6
LAMC3 CEMP1 CACFD1 HMHB1 RXRB DHX37 LOC100133211 ANAPC11 FAM110C RPS6KB2 ZC3HC1 SF3A3 CACNG6 WNT2B CHPF CFL1P1 DCAF4L2 GPR18 SLC34A1 CYB5R1 HAX1 SLC25A29 ZNF582 NFKBIB ARPC5
SUN1 PLA1A YWHAE TOLLIP CROCC PBX1 KRTAP4-4 BRSK1 TUBAP2 IGSF8 VSTM2L OR5K1 LIPJ CHCHD2 TMEM44 JMJD7 CRYBB3 ARFIP2 METTL17 PPP1R11 DDX49 SULT1A3 LOC171391 N4BP1 ALDH3A1
ARHGAP45 BABAM1 POU6F1 CPZ ACAP3 RRAS2 ZNF444 UBL5 C4BPA GRIN2C ZNF35 ZMIZ1 NHP2 COMMD1 GDF2 MIIP CCDC142 PLA2G15 DDX50 MIGA2 HNRNPL RARA TMC3 SPEM2 EIF3IP1
IGLON5 MMP11 SLC25A51P1 VNN1 SLC22A14 LOC646938 CCDC192 CC2D1B PDE1C MAPT-AS1 TKFC POLM SLC36A3 PLA2G6 LAGE3 AKR1A1 NMRK1 LHB AVPR1A RPRM ZDHHC8BP C1QBP ACOX3 NFKBIE ATP5MC1P5
CBY3 ANXA2R RSKR APLP1 GPR75 HMGCS1 KRT17 ARL8A LMX1A DHRS12 TOP6BL CETN1 ARPC3P3 PRPF19 LRRC61 UBE2E2 EYS C4BPB BORCS8-MEF2B LINC02901 DNTTIP1 MRPL52 ACTBL2 SDF2 PNPLA1
TARBP2 FSTL3 CPNE1 CCL27 RABIF ZNF821 BRF2 HUS1B JAML SDHAF4 LINC00602 VPS72 VMO1 LOC644852 EGLN2 EXTL3 MRPS34 SIM1 PSORS1C1 ODAPH IRX6 POLB CTIF CHCHD5 PTMA
PSMG4 ZNF76 PMS2P1 SPMIP4 LIG3 CAPN6 JUP AMMECR1L MAPK11 SC5D IL36R KRT32 THOC6 MRPL27 UBL4A UBE2M ADRB3 DCTN5 AQP10 HYCC1 TIMD4 TRMT2A ACTR1A NEURL4 EEF1A1P32
PTPRO PKDCC STX5 SCAND1 PRY2 RIPOR1 FAM174C TTLL2 PICK1 MRPS23 SACK1E WNK4 REG1CP PC SLC25A3 EFCAB6 SLC23A2 TUBA4B PMS2 KRT76 FBN3 TMEM8B HARBI1 SNRPA1 PACRGL
IGFBP2 TMOD4 DGKQ RTEL1 MICOS13 ESRP1 GSS CCNQP1 ZDHHC5 COMMD3 KAT5 C15orf40 JAGN1 C1QTNF12 SCNN1G ZNF844 SMS FAM47A RNF168 SNRPC DNAJC17 ST6GALNAC4 CRIP2 TMEM198 GJA10
CNIH3 NR0B2 LOC440084 ZAN ZBED4 ACTR3B ALKBH3 OR4C15 DEDD2 MSX1 COQ6 NTPCR PET100 DGUOK AUTS2 ATP5MC1 WDR12 APH1A USP32P2 SEMA4B CHMP4A EXOSC10 ACTR3BP2 PFKFB3 LINC00482
VARS1 TSG101 COA6 DNAJB5 NEU1 ANKRD2 ZSWIM7 EXOC4 FTSJ1 TBX15 ZNF542P CASTOR3P DTX2P1-UPK3BP1-PMS2P11 SNUPN TNR CTSLP6 LOC729859 SLC47A1 SEC61A1 MPP2 CYTH2 TMEM95 SH3YL1 BAP1 PKIG
RAB39A SDHAF2 NDUFAF5 CACNA1A SAMD8 CCDC28B IBA57 COPG1 DAPK3 MRPS21 PCGF1 CCAR2 LOC440461 ATF4 SOX18 SERPINC1 FMC1 POLE4 ZNF362 TSTD2 EIF5A2 KLHL17 SFRP5 HHIPL2 MYOD1
ADRM1 AHCY CDKN2A-AS1 SCGB1C1 LY6E LIMCH1 ANAPC15 MCRIP1 MAGEH1 FAM20A AGRN CNDP1 ARIH2 PDXDC2P PGK1 NUP42 SLC44A5 YBX3 VPS25 SLC35G5 PRRC2B ZRANB1 BCORL1 FBXL9P ZNF319
DPM3 SENP3 BCS1L RIOX1 PPIAP26 FNDC11 DCUN1D5 PRDM6 NCAPH2 TIMCC FAAP20 HMGCR ROR2 DRAXIN GRIP2 CLCN6 AACS COXFA4L3 ZMYND19 CCN3 WDR86 COX17 LINC00839 NDST2 COQ4
KLK4 AGK EIF2B2 CLBA1 PIN1 ANO4 GADL1 TUBB3 UBAC2-AS1 RPUSD1 LPAR2 TCTN2 RUNDC3A ZNF786 ITPA OLMALINC ROMO1 TSPO2 ASMTL-AS1 GAK AK1 CUL4A MRTFA IL2RG OR1I1
LYNX1 LINC02908 ZP2 LOC90784 ERH CAP1 FAM193A NAIF1 PMS2P2 C12orf43 FADD B3GNT2 CIAO1 NUTF2 APP C11orf42 SNRPB TAS2R20 LOC100289350 DEPDC5 DFFA STK25 EIPR1 DELEC1 MIEF2
TTLL1 KRTAP10-3 GIT1 SAG AANAT STRA13 SELENOS RPL10 CASKIN2 CCM2 TARS3 B4GALNT1 TCP11L1 BOLA1 UBASH3B PRDX2 CETN2 OR2M3 IMP3 RBFA SEH1L TMEM253 KIR3DL3 ZNF835 QDPR
FZD6 SLC20A1 KLHDC4 ZFP30 ABCA10 TOMM40L CCDC183 FUNDC2 CSN1S2AP PSMD8 POR MZT2B CCL24 MUC5AC AGAP11 LILRA4 LIN28A HUNK SYCN LINC02076 PHPT1 TRAPPC14 PRMT2 LOC145783 BOLA2
ARMCX6 RCAN1 EIF4EBP1 LOC100131471 CD164L2 ESYT2 SEMG1 GLI4 PLVAP ENGASE FBXO4 DCAF11 ATP5F1C SUMO4 PIK3C2B LDB2 LETR1 MEIG1 OR8H1 GFRA4 RFLNA LOC100132240 CISH FAM8A1 PPIAL4G
SWSAP1 TBATA PFKFB4 SIRT4 NKX6-3 ATF2 CYP51A1 CD151 KCTD13

Genes (442):
FCGR3B, TEX55, CT45A1, VASP, JADE1, PIWIL2, C14orf132, LINC02915, DLEU1, DPP8, VANGL1, THBS4, CD52, TEX36-AS1, LINC00474, KIF1B, FUBP3, CBX5, VMA21, ARHGAP25, STC2, ZNF704, LRRC1, DGKK, ASB3,
KLHL42, B3GLCT, UFSP2, GBP2, SPATA13, IL21, SPACA7, P2RX7, TLR1, STX16, CNBD1, IFNG, LINC01341, FEZF1, MINDY2, C3, TNFRSF10D, GPCPD1, LOC344593, RUNX1-IT1, ADORA3, FLJ13224, TAF1B, ZNF619, CAPN12,
SEPTIN4, PDGFD, KPNA6, SVIP, GXYLT1, ANKRD20A5P, TMEM41A, GK2, GZMA, IL36RN, MS4A7, OR10G9, TSC22D4, RYBP, TNS3, CSN3, OR2D3, CCDC39, STOX2, CRTAP, C1DP3, TTTY22, CYP11A1, OR13F1, MAP3K2,
ALOX5, OVCH1, SOX9, ENTPD1, SPECC1, VENTXP1, FST, COMP, OR4C45, TREM2, PMCH, OXR1, C1orf185, TMEM79, MITF, MLEC, HAO2, HELZ, POU2F1, NTNG2, MGST1, SCRG1, DNAAF11, LRRC34, TCF21,
ACRBP, SYCP2, FAM95C, BRDT, VN1R10P, AGT, LINC02909, DHRS9, DBX2, WSCD1, CYP2C8, ANKRD20A3P, CRACR2A, KRT74, LRRK2, ERLN, MTARC2, MC4R, TNFSF18, IL16, CHAF1B, SIGLEC1, PREX1, FBXL13, SIRPA,
CCDC83, ACADSB, IGSF9B, FAM194C, SLC29A3, RAB22A, CASP1, SLC4A5, FAM120A, NR2F1, IQCF3, ZNF205-AS1, ADH1A, HNMT, TRPV4, TRIM54, PCDH20, CLRN3, AZI2, ACOT6, LINC00421, OPN5, MCM4, PPP1R3D, TBL1X,
INPP4B, TSHZ2, TTLL9, C1QL1, NHLRC4, RASGRF1, AVP, USP47, SORBS2, VN1R64P, FEM1B, ADRB2, HLA-DPB1, PMP2, ERCC5, ERICH2, BUB1, TRPS1, CD5, MYL7, KANK1, NFATC1, FRG2, CAGE1, PNRC2,
ZHX1, NEIL2, LINC03040, ZNF483, RASSF3, MIB1, DCDC1, PLAC8, LOC439933, RFTN1, PGM3, ATRX, TMEM91, DRC12, TAS2R8, PRKACG, PTAR1, ALDH1A2, CYP2S1, KPNB1, BTBD16, WWP1, C8G, TMEM184B, CAMK2D,
OMG, GNG12, ZNF358, ALOX12, YOD1, RNA28S5, DESI2, PTPRR, ZNF765, VAMP8, POC5, XRRA1, ODAD1, LMO2, HES2, DTL, ADAM22, STK17B, BCAS1, OR1F1, LOC401131, CHST9, LOC100288798, CAB39, HAVCR2,
CLPSL2, SLC35D1, SARDH, ADGRA1, ITGAV, PAG1, METTL27, PTTG2, THRSP, TCEA1, MIPOL1, RBP3, IRAK3, IL6ST, PLD4, TCAF2, SLC35G2, MCTP2, APOBR, SEMA5A, CDK5R1, CHDH, GPR34, C1QTNF9B, ZPBP2,
ESR2, KRT17P5, RIPOR2, RGS18, IFI44L, AGPAT3, GSTA3, LOC646127, ZBTB43, OR51F1, FAM223A, RAPGEF6, NXF2, KIF19, SPATA42, PTTG1, ARMS2, LRAT, OR9G4, SNTB1, NMI, PKP4, NOTCH1, FAM222A, H3-5,
HACD3, GBP4, STX11, SILC1, TRAF3IP2, PALLD, TLX3, S100Z, SESN3, ANKRD20A12P, SIGLEC14, GM2A, SSMEM1, LOC93622, SIRT6, PTAFR, EVI2A, PPBPP2, QKI, TMEM254, TRIM49B, KAT6A, TMEM243, PDGFB, RC3H1,
REV3L, TMEM87B, LTA4H, PLA2G4E, FBXL4, KRT1, LRRC25, LCP2, SLC22A1, WNT5A, PPP1R3G, ADAMTS18, SYT17, AMOTL2, CLINT1, UTS2B, GYPA, FAM209B, S100B, AGR3, INO80D, MYO5C, HOPX, NXPE2, TGFB1,
S100G, MT1E, LCE1B, MLN, EDNRB, TPMT, PLCB4, CNGB3, RAD21, CEPT1, PLOD2, FAM53C, BATF, CDH15, CASP12, ADGRG1, PBXIP1, INAVA, LOC389834, ZDHHC22, ADAMTS17, CDYL2, RXFP4, WFDC3, S100A8,
RANBP3L, HIPK1, PSTPIP2, TP53, LRP2BP, CALCR, KLRC1, ANKRD20A8P, NXF5, RYR1, ARMCX2, MATN1-AS1, SKAP2, TRAM1, SLC46A3, LSM12, SNTN, H1-5, H3C8, SIKE1, VAV1, HCG26, ADD3, IL1R1, SCGB1D4,
HTR3D, ZFR, BTBD3, EEPD1, PUM1, BRCA1, SPACDR, NCAPH, AWAT2, TBC1D23, ANP32E, TRPC6, LAPTM5, PTGDR2, SOX9-AS1, RBPJP6, PDLIM5, PCDH7, DSPP, BTBD17, ABHD15, KICS2, UQCC4, FLRT3, CD33,
LOC100294362, SLC7A3, LINC00668, TLR6, CD274, GSTA5, CCDC141, CCL3, SKA3, GLIPR1L2, RAB31, TOMM7, PDZRN4, REST, LOC341378, SNRPD3, DENND2B, CENPA, SLC18B1, HBM, OAZ3, HDHD2, UNC119B, SNX27, SLITRK2,
SOX13, FCGR2A, PTTG3P, DENND6A, STAT1, MTM1, TBX6, FAM111A, ATP5PO, FHL5, IFIT1, FLJ32790, LRBA, TLR4, GLYATL1P2, VAMP3, PDIA3
